Set: GOBP_REGULATION_OF_CELL_CYCLE_PHASE_TRANSITION
Species: Mus musculus
Database: MSigDB 2026.2.Mm, GO biological process
Description: regulation of cell cycle phase transition
Exact source: GO:1901987

Members (440):
Abraxas1, Actb, Actl6a, Actl6b, Acvr1, Adam17, Adamts1, Aif1, Ak1, Akt1, Ambra1, Anapc11, Anapc15, Anapc4, Anapc5, Anapc7, Ankrd17, Anp32b, Anxa1, Apbb1, Apbb2, Apbb3, Apc, Apex1, App,
Appl1, Appl2, Arhgap33os, Arid1a, Arid2, Atad5, Atf2, Atf5, Atm, Atp2b4, Atr, Atrip, Aurkb, Aven, AY074887, Babam1, Babam2, Bard1, Bcl2, Bcl7a, Bcl7b, Bcl7c, Bid, Birc5, Blm,
Brca1, Brca2, Brcc3, Brcc3dc, Brd4, Brd7, Brsk1, Btn2a2, Bub1, Bub1b, Bub3, Cacnb4, Camk2d, Ccar2, Ccl2, Ccnb1, Ccnd1, Ccnd2, Ccnd3, Ccne1, Ccne2, Ccng1, Ccnh, Ccnq, Cdc14a,
Cdc14b, Cdc16, Cdc20, Cdc23, Cdc25a, Cdc25b, Cdc25c, Cdc5l, Cdc5lrt8, Cdc5lrt9, Cdc6, Cdc7, Cdc73, Cdca8, Cdk1, Cdk10, Cdk2ap2, Cdk4, Cdk5, Cdk5rap2, Cdk5rap3, Cdk7, Cdkn1a, Cdkn1b, Cdkn1c,
Cdkn2a, Cdkn2b, Cdkn2c, Cdkn2d, Cdt1, Cenpe, Cenpf, Cep192, Cep63, Chek1, Chek2, Chfr, Chmp4c, Cirbp, Clock, Clspn, Cpap, Cpsf3, Creb3l1, Crebbp, Crlf3, Cry1, Csf1r, Ctc1, Ctdsp1,
Ctdsp2, Ctdspl, Cul3, Cul4a, Cul4b, Cyp1a1, D7Ertd443e, Dact1, Dbf4, Dcun1d3, Ddb1, Ddr2, Ddx3x, Dgkz, Dlg1, Dna2, Donson, Dot1l, Dpf1, Dpf2, Dpf3, Dtl, Dtx3l, Dusp1, Dync1li1,
Dyrk3, E2f1, E2f7, Ecd, Egfr, Eif2ak4, Eif4g1, Eme1, Eme2, Ercc2, Ercc3, Ercc6, Etaa1, Ezh2, Fam107a, Fam83d, Fancd2, Fbxo31, Fbxo4, Fbxo5, Fbxo7, Fem1b, Fgf10, Fhl1, Foxn3,
Foxo4, Fzr1, Gas1, Gen1, Gigyf2, Gjc2, Gli1, Gm42742, Gnb1l, Gpnmb, Gpr132, Gpr15lg, Gtpbp4, H2ax, Hacd1, Haspin, Hecw2, Hexim2, Hinfp, Hormad1, Hormad2, Hspa2, Hus1, Hus1b, Id2,
Ier3, Ik, Incenp, Ing4, Inhba, Inip, Ino80, Ints3, Ints7, Jade1, Kank2, Kcna5, Kcnh5, Khdc3, Kif14, Klf11, Klf4, Klhl18, Klhl22, Kmt2e, Knl1, Kntc1, Larp7, Lcmt1, Lmnb1,
Lsm10, Lsm11, Lyn, Macroh2a1, Mad1l1, Mad2l1, Mad2l1bp, Map3k20, Mapk14, Mapk15, Mark3, Mbd4, Mblac1, Mbtps1, Mbtps2, Mdc1, Mdm2, Men1, Mepce, Miip, Mir124a-1, Mir124a-2, Mir124a-3, Mir26a-1, Mir26a-2,
Mir26b, Mlf1, Mn1, Mnat1, Mos, Mre11a, Mrnip, Msh2, Mta3, Mtbp, Muc1, Mus81, Myo16, Nabp1, Nabp2, Nae1, Nbn, Ndc80, Nek1, Nek10, Nek11, Nek6, Neurog1, Nop53, Npm1,
Npm2, Nsmce2, Nsun2, Nuf2, Ovol1, Pabir1, Paf1, Parp9, Paxip1, Pbrm1, Pbx1, Pdik1l, Pdpn, Phf10, Pim1, Pinx1, Pkd1, Pkd2, Pkia, Pkmyt1, Pkp3, Plcb1, Plcg2, Plk1, Plk3,
Plk5, Plpp2, Plrg1, Ppp1r10, Ppp2ca, Ppp2r3d, Prap1, Prkcq, Prkdc, Prmt2, Prox1, Prpf19, Prpf4b, Psme1, Psme2, Psme3, Psmg2, Pten, Ptpn11, Ptpn6, Rab11a, Rad1, Rad17, Rad21, Rad50,
Rad51, Rad51b, Rad51c, Rad9a, Rad9b, Rassf1, Rb1, Rbbp8, Rbl1, Rbl2, Rcc2, Rdx, Rfwd3, Rgcc, Rhno1, Rint1, Riok2, Rnaseh2b, Rnf168, Rpa2, Rps27l, Rptor, Rrm1, Rrm2, Rrm2b,
Sass6, Sde2, Senp2, Setmar, Sin3a, Six3, Ska1, Ska3, Slfn1, Smarca2, Smarca4, Smarcb1, Smarcc1, Smarcc2, Smarcd1, Smarcd2, Smarcd3, Smarce1, Sox2, Spc24, Spc25, Spdl1, Stil, Stk35, Stk38,
Stox1, Stxbp4, Susd2, Syf2, Taok1, Taok2, Taok3, Tbx1, Tbx2, Tcf3, Tcim, Tert, Tex14, Tfap4, Tfdp1, Tgfb1, Ticrr, Timeless, Tipin, Tiprl, Tjp3, Tm4sf5, Tmod3, Topbp1, Tpr,
Tpra1, Trex1, Triap1, Trim39, Trip13, Trp53, Trp53bp1, Trp63, Tsnax, Tti1, Ttk, Ubd, Ube2c, Ube2e2, Ube2u, Ufl1, Uimc1, Usp17le, Usp28, Usp44, Usp50, Vps4a, Vps4b, Wac, Wdr76,
Wee1, Wnt10b, Xpc, Xrcc3, Zc3h12d, Zfp207, Zfp36l1, Zfp36l2, Zfp655, Zfp830, Zfy2, Zfyve19, Zw10, Zwilch, Zwint
